# regulation of lipid kinase activity (GO:0043550)

Organism: Homo sapiens
Source: miEAA, GO Annotations indirect mature

microRNAs (99):
hsa-miR-132-3p, hsa-miR-6878-3p, hsa-miR-149-5p, hsa-miR-2682-5p, hsa-miR-519a-3p, hsa-miR-21-5p, hsa-miR-92a-3p, hsa-miR-450b-3p, hsa-miR-6722-5p, hsa-miR-8057, hsa-miR-519d-3p, hsa-miR-526b-3p, hsa-miR-6742-3p, hsa-miR-1258, hsa-miR-192-5p, hsa-miR-6507-3p, hsa-miR-5698, hsa-miR-6838-3p, hsa-miR-130b-3p, hsa-miR-335-5p, hsa-miR-6852-3p, hsa-miR-504-3p, hsa-miR-619-5p, hsa-miR-939-3p, hsa-miR-143-5p,
hsa-miR-212-5p, hsa-miR-3662, hsa-miR-5693, hsa-miR-519c-3p, hsa-miR-3646, hsa-miR-99a-5p, hsa-miR-675-5p, hsa-miR-940, hsa-miR-580-3p, hsa-miR-6499-3p, hsa-miR-646, hsa-miR-892a, hsa-miR-100-5p, hsa-miR-32-5p, hsa-miR-6813-3p, hsa-miR-26b-5p, hsa-miR-106b-5p, hsa-miR-4284, hsa-miR-26a-5p, hsa-miR-6513-5p, hsa-miR-6882-3p, hsa-miR-186-3p, hsa-miR-6728-5p, hsa-miR-3909, hsa-miR-193a-3p,
hsa-miR-23b-3p, hsa-miR-5685, hsa-miR-4690-3p, hsa-miR-20a-5p, hsa-miR-193b-3p, hsa-miR-22-3p, hsa-miR-6806-5p, hsa-miR-449c-5p, hsa-miR-4693-5p, hsa-miR-1182, hsa-miR-6815-3p, hsa-miR-20b-5p, hsa-miR-1178-5p, hsa-miR-221-3p, hsa-miR-4757-5p, hsa-miR-141-3p, hsa-miR-6744-3p, hsa-miR-92b-3p, hsa-miR-212-3p, hsa-miR-494-3p, hsa-miR-519b-3p, hsa-miR-3152-3p, hsa-miR-6808-5p, hsa-miR-769-3p, hsa-miR-5089-5p,
hsa-miR-122-5p, hsa-miR-4717-5p, hsa-miR-6852-5p, hsa-miR-4318, hsa-miR-892b, hsa-miR-1910-3p, hsa-miR-3614-5p, hsa-miR-590-5p, hsa-miR-6778-3p, hsa-miR-6511a-5p, hsa-miR-24-3p, hsa-miR-1343-3p, hsa-miR-106a-5p, hsa-miR-6893-5p, hsa-miR-150-5p, hsa-miR-6783-3p, hsa-miR-17-5p, hsa-miR-215-5p, hsa-miR-93-5p, hsa-miR-4707-3p, hsa-miR-6506-5p, hsa-miR-526b-5p, hsa-miR-34b-5p, hsa-miR-4325
